Compound: PD132264
Species: Homo sapiens
Database: Probes & Drugs

Targets (4):
- CYP1A2 (cytochrome P450 family 1 subfamily A member 2): biochemical pActivity 5.3
- CYP3A4 (cytochrome P450 family 3 subfamily A member 4): biochemical pActivity 5.5
- LEF: biochemical pActivity 4.9
- RECQL (RecQ like helicase): biochemical pActivity 5.55
